positive regulation of protein targeting to membrane
Bos taurus, Gene Ontology annotations

Any process that increases the frequency, rate or extent of the process of directing proteins towards a membrane, usually using signals contained within the protein.

Identifier: GO:0090314
Parent terms: is a positive regulation of cellular process; is a regulation of protein targeting to membrane; is a positive regulation of establishment of protein localization
Regulates: positively regulates protein targeting to membrane
Aspect: biological process
Evidence codes: IBA biological aspect of ancestor; IEA electronic annotation; ISS sequence or structural similarity

Genes annotated directly (5):
- CIB1 (calcium and integrin binding 1): involved in, ISS; IEA
- PDZK1 (PDZ domain containing 1): involved in, ISS
- CHP1 (calcineurin like EF-hand protein 1): involved in, ISS
- TCAF1 (TRPM8 channel associated factor 1): involved in, IBA
- ITGB1BP1 (integrin subunit beta 1 binding protein 1): involved in, ISS

Genes annotated directly: involved in, IEA (7):
C2CD5, ERBB2, FYN, HRAS, KCNB1, MFF, MIEF2
